positive regulation of heat generation (GO:0031652)
Mus musculus, miEAA, GO Annotations indirect mature

microRNAs (9):
mmu-miR-1195 mmu-miR-125b-5p mmu-miR-15a-5p mmu-miR-3082-5p mmu-miR-3089-5p mmu-miR-30e-5p mmu-miR-665-3p mmu-miR-706 mmu-miR-804
